Organism: Homo sapiens
Source: ChEA3 tissue library, liver
Content: genes co-expressed with the factor in samples of this tissue

Co-expressed genes (300):
RP11-88I21.1, NLRP10, MAGEB6B, DCAF8L1, FMO9P, RP11-495P10.9, RP11-32D4.1, RP4-659I19.1, RARRES2P7, SLITRK1, RP13-150K15.1, CTD-2144E22.11, PDHA2, RPS27P16, FMO8P, KRTAP9-12P, NLRP4, TSPY22P, PPP1R12BP1, VCY, VCY1B, RP11-402P6.9, OOEP, VN1R5, RP11-709P2.1,
RPL27AP5, AC011431.1, DRGX, FRG2JP, CCDC172, LARP1BP1, RARRES2P10, SRIP3, RP11-570J4.2, WIZP1, RP11-451O13.1, RP11-382F24.1, RP11-388K12.3, TSPY11P, RP1-300I2.2, FMO7P, ZNF229, TGIF2LY, PFN2, HDGFL1, TRDN, CTD-3187F8.12, RP11-747I9.1, FKTN, ATP8A2P1,
YWHAQP9, XAGE5, RP11-402P6.15, TRPC1, VIRMA, REREP2Y, FZD6, OR4C49P, COPG2, PLEKHA8, ZSCAN12, SSX2B, TNPO1, RAB23, LAMC1, RARRES2P6, CBR3, EXOC6B, SLC7A11, TMEM237, SCRN1, ZNF607, CBX1, RP11-301M17.2, VENTXP3,
DYNC2H1, RAB3GAP1, TP53BP1, FAM168B, ZNF286A, ZSCAN20, SRGAP2D, TAF2, CHODL, UQCRB, GTF3C4, TRAV8-7, TRIM37, CDC23, SQSTM1, FKBP14, HDLBP, EPHA4, RBMXP1, DESI2, RPGRIP1L, MSANTD4, OR2AT1P, DCAF4L2, KDM5B,
GLG1, LINC03043, RP11-359P18.6, MAGEC3, FSTL1, FZD7, ACTR8, ANKIB1, PRDM4, SACS, GNA12, ADAM9, ZNF354C, BBS7, UBE2Z, SEPTIN2, ZNF416, POLR3D, ADAM17, CTNNA1, PDCD6IP, WDR35, MAGEB16, TRIO, SPIN1,
PRKCI, CSDE1, DSCC1, UBFD1, TLCD5, PAGE3, ZEB2P1, CTC-471F3.5, KLHL9, SLC25A24, ZNF45, SAMTOR, MB21D2, EXOC4, DYNC1LI2, PGAP1, CLIC4, ZFR, G3BP2, MTX3, TRIP12, EIF3H, DCTN5, FAT2, KIAA0753,
ZNF501, MAPKAP1, FEM1AP2, EXT2, GPR107, PTPN14, KLHL11, WASHC5, MAP1B, GSDMC, ZNF625, ZNF300, ARHGEF10, TMEM65, PTPDC1, MKRN2, ZFP28, RC3H2, AP2B1, AC084219.2, DDX20, HYCC1, VPS35, COPB1, GALNT7,
RPL10L, AC090945.1, FOCAD, PLAAT2, KDM1A, PHKA1, SPTLC1, ARMCX2, PYGO1, QSER1, GPX8, CAPRIN1, SPTAN1, ZC2HC1A, ANO10, USP22, ZBED8, NCKAP1, RP11-347H15.5, NDUFB9, EIF4G2, MAGEB2, BTN2A3P, C22orf23, ZNF146,
CREB3L2, SPTBN4, DLG1, CAND1, CCDC28B, EXTL1, AC073109.2, GSK3B, RP11-686D22.7, DIAPH3, WDR47, SMARCAD1, C8orf48, DHX57, HTR2C, PCYT1A, ENTPD4, WDFY1, RP11-504G3.4, COL5A2, RABGAP1, MTCO1P1, MPZL1, ZNF827, S1PR3,
AHNAK, TRIM32, UBL5P4, IFNE, CTBP2P7, MAGEB6, TEAD1, BFAR, ENPP7P14, POP1, NUDCD1, LUZP1, TUSC3, CAMSAP2, YKT6, PIGCP1, TTC3, ASAP1, DZIP1, AP3B1, IQCB1, CDK6, EIF4H, LAYN, ARCN1,
PAFAH1B1, ANKRD50, HS2ST1, BLMH, CEP170, TRAM2, DYNC1H1, OTX2P1, DDB1, SMURF2, GPR161, CAMSAP1, MAP3K7, MAP4K4, KHSRPP1, TENM3, TTC23L, ICE1, RHOBTB3, ZNF12, AFAP1, XXYLT1, MYO5A, SLFN12, ICMT,
CFAP184, PCDH7, HMGA2, PNMA8A, SLC39A10, GTF3C1, VENTXP5, RGP1, RGS20, RAI14, SRSF1P1, SLIT2, RP11-614F17.1, MBTPS1, PRRC1, YEATS2, OR52E4, FKBP10, MTHFD1L, IGF2BP3, SEMA3C, MAP4, KIF5B, MYOF, CALU

Transcription factor: ZNF112 (zinc finger protein 112)
